Set: PMC7356262 F11
Species: Homo sapiens
Database: Enrichr library PFOCR Pathways 2023
Study: PMC7356262
Set type: genes read from a pathway figure of a published paper
Resource: https://pfocr.wikipathways.org/

Genes (9):
CCL5 CXCL8 IL1B IRAK1 IRAK4 MYD88 TRADD TRAF2 TRAF6
